Pathway: UDP-N-acetyl-D-glucosamine biosynthesis II
Species: Mus musculus
Database: MouseCyc, ConsensusPathDB

Genes (6):
Pgm3 Gfpt2 Gfpt1 Gnpnat1 Pgm2 Uap1
